osteoclast fusion (GO:0072675)
Mus musculus, miEAA, GO Annotations indirect mature

microRNAs (4):
mmu-miR-149-5p, mmu-miR-301b-3p, mmu-miR-3961, mmu-miR-541-5p
